Leukocytes, Testicle
Ovis aries, singleCellBase

Papers: Characterization of sheep spermatogenesis through single-cell RNA sequencing
Tissue: Testicle

Markers, PMID 33197070 (4):
- CD3D (CD3d molecule)
- IL7R (interleukin 7 receptor)
- CCL5 (C-C motif chemokine ligand 5)
- CD3E (CD3e molecule)
